Organism: Rattus norvegicus
Source: Gene Ontology annotations
Aspect: cellular component
Evidence codes: IDA direct assay; IEA electronic annotation; ISO sequence orthology; ISS sequence or structural similarity

Genes annotated directly (8):
- Ambp (alpha-1-microglobulin/bikunin precursor): located in, ISO
- Bdh1 (3-hydroxybutyrate dehydrogenase 1): located in, ISS
- Coa8 (cytochrome c oxidase assembly factor 8): located in, ISS; ISO
- Dmd (dystrophin): located in, IDA PMID:10913331
- Dnajc19 (DnaJ heat shock protein family (Hsp40) member C19): located in, ISO
- Ndufaf5 (NADH:ubiquinone oxidoreductase complex assembly factor 5): located in, IEA; ISO
- Noa1 (nitric oxide associated 1): colocalizes with, IEA | located in, ISO
- Pam16 (presequence translocase associated motor 16): located in, ISO

GO term: matrix side of mitochondrial inner membrane
The leaflet of a mitochondrial inner membrane that faces the matrix, including any protein embedded in, attached to, or peripherally associated with it.
Identifier: GO:0099617
Parent terms: is a lumenal side of membrane; part of mitochondrial inner membrane
